Proximal muscle weakness
Homo sapiens, Human Phenotype Ontology gene annotations

A lack of strength of the proximal muscles.

Identifier: HP:0003701
Synonyms: Muscle weakness, proximal; Proximal limb muscle weakness; Proximal limb weakness; Weakness in muscles of upper arms and upper legs
Parent terms: is a Muscle weakness
Child terms with annotated genes: Gowers sign (83); Late-onset proximal muscle weakness (7); Proximal lower limb muscle weakness (78); Proximal upper limb muscle weakness (56); Progressive proximal muscle weakness (31)

Genes with this phenotype in their diseases (192):
- ACADM: Medium chain acyl-CoA dehydrogenase deficiency (ORPHA:42, frequent)
- ACBD5: retinal dystrophy with leukodystrophy (OMIM:618863, 1/1)
- ACTA1 (actin alpha 1, skeletal muscle): congenital myopathy 2a, typical, autosomal dominant (OMIM:161800); Zebra body myopathy (ORPHA:97240, very frequent)
- ACTN2: myopathy, congenital, with structured cores and z-line abnormalities (OMIM:618654); myopathy, distal, 6, adult-onset, autosomal dominant (OMIM:618655)
- AGRN (agrin): congenital myasthenic syndrome 8 (OMIM:615120, 1/2)
- ALG14: Congenital myasthenic syndrome with glycosylation defect (ORPHA:353327, frequent)
- ALG2: Congenital myasthenic syndrome with glycosylation defect (ORPHA:353327, frequent)
- ALS2: Juvenile amyotrophic lateral sclerosis (ORPHA:300605, occasional); amyotrophic lateral sclerosis type 2, juvenile (OMIM:205100, 1/3)
- ANO5: autosomal recessive limb-girdle muscular dystrophy type 2L (OMIM:611307, 11/12)
- ARMC5: Cushing syndrome due to bilateral macronodular adrenocortical disease (ORPHA:189427, frequent)
- ASAH1: spinal muscular atrophy-progressive myoclonic epilepsy syndrome (OMIM:159950, 6/6)
- ASCC3: intellectual developmental disorder, autosomal recessive 81 (OMIM:620700, 1/11)
- ATP13A2: Juvenile amyotrophic lateral sclerosis (ORPHA:300605, occasional)
- ATP2A2: Rhabdomyolysis 2 (OMIM:621236, 11/11)
- ATXN1: spinocerebellar ataxia type 1 (OMIM:164400, 1/5)
- BAG3: myofibrillar myopathy 6 (OMIM:612954, 1/3)
- BICD2: BICD2-related autosomal dominant childhood-onset proximal spinal muscular atrophy (ORPHA:363454, frequent)
- BIN1: myopathy, centronuclear, 2 (OMIM:255200, 5/5)
- BTNL2: Sarcoidosis (ORPHA:797, occasional)
- CAPN3: Calpain-3-related limb-girdle muscular dystrophy R1 (ORPHA:267, frequent); muscular dystrophy, limb-girdle, autosomal dominant 4 (OMIM:618129)
- CAPRIN1: neurodegeneration, childhood-onset, with cerebellar ataxia and cognitive decline (OMIM:620636, 1/1)
- CASQ1: myopathy due to calsequestrin and SERCA1 protein overload (OMIM:616231)
- CAV3: rippling muscle disease 2 (OMIM:606072, 8/8)
- CAVIN1: congenital generalized lipodystrophy type 4 (OMIM:613327)
- CHCHD10 (coiled-coil-helix-coiled-coil-helix domain containing 10): frontotemporal dementia and/or amyotrophic lateral sclerosis 2 (OMIM:615911, 4/8); Frontotemporal dementia with motor neuron disease (ORPHA:275872, frequent)
- CNBP: Proximal myotonic myopathy (ORPHA:606, very frequent); myotonic dystrophy type 2 (OMIM:602668, 1/1)
- COL12A1: Bethlem myopathy 2 (OMIM:616471, 5/5); Myopathic Ehlers-Danlos syndrome (ORPHA:536516, occasional)
- COL13A1: congenital myasthenic syndrome 19 (OMIM:616720, 2/3); Synaptic congenital myasthenic syndrome (ORPHA:98915, very frequent)
- COL6A1: Ullrich congenital muscular dystrophy 1A (OMIM:254090); Bethlem myopathy 1A (OMIM:158810, 4/4)
- COL6A2: Ullrich congenital muscular dystrophy 1B (OMIM:620727, 2/2); Bethlem myopathy 1B (OMIM:620725, 11/11); Myosclerosis, Autosomal Recessive (OMIM:255600)
- COL6A3: Bethlem myopathy 1C (OMIM:620726, 1/2)
- COL9A3: epiphyseal dysplasia, multiple, 3 (OMIM:600969)
- COLQ: Synaptic congenital myasthenic syndrome (ORPHA:98915, very frequent)
- COQ8A: Autosomal recessive ataxia due to ubiquinone deficiency (ORPHA:139485, frequent); autosomal recessive ataxia due to ubiquinone deficiency (OMIM:612016, 1/2)
- CPT1C: hereditary spastic paraplegia 73 (OMIM:616282, 6/6)
- DGUOK: autosomal recessive progressive external ophthalmoplegia with mitochondrial DNA deletions 4 (OMIM:617070)
- DMD: Duchenne muscular dystrophy (ORPHA:98896, very frequent); Symptomatic form of muscular dystrophy of Duchenne and Becker in female carriers (ORPHA:206546, frequent)
- DNM2: autosomal dominant centronuclear myopathy (OMIM:160150, 3/4)
- DPAGT1: Congenital myasthenic syndrome with glycosylation defect (ORPHA:353327, frequent); congenital myasthenic syndrome 13 (OMIM:614750, 5/5)
- DPM3: DPM3-congenital disorder of glycosylation (OMIM:612937, 1/1)
- DYSF: autosomal recessive limb-girdle muscular dystrophy type 2B (OMIM:253601, 32/32); distal myopathy with anterior tibial onset (OMIM:606768)
- EGR2 (early growth response 2): Charcot-Marie-Tooth disease type 3 (OMIM:145900, 1/1)
- ERLIN1: Juvenile amyotrophic lateral sclerosis (ORPHA:300605, occasional)
- FBXO38: neuronopathy, distal hereditary motor, type 2D (OMIM:615575, 11/11)
- FDX2: mitochondrial myopathy, episodic, with optic atrophy and reversible leukoencephalopathy (OMIM:251900, 1/1)
- FDXR: multiple mitochondrial dysfunctions syndrome 9B (OMIM:620887, 1/1)
- FHL1: X-linked myopathy with postural muscle atrophy (OMIM:300696); X-Linked Scapuloperoneal Muscular Dystrophy (OMIM:300695); reducing body myopathy 1B (OMIM:300718, 1/1); 1 more
- FKRP: autosomal recessive limb-girdle muscular dystrophy type 2I (OMIM:607155); muscular dystrophy-dystroglycanopathy type B5 (OMIM:606612, 9/9); FKRP-related limb-girdle muscular dystrophy R9 (ORPHA:34515, very frequent); 1 more
- FKTN: autosomal recessive limb-girdle muscular dystrophy type 2M (OMIM:611588, 3/3); dilated cardiomyopathy 1X (OMIM:611615, 3/6)
- FLAD1 (flavin adenine dinucleotide synthetase 1): myopathy with abnormal lipid metabolism (OMIM:255100)
- FLNC: distal myopathy with posterior leg and anterior hand involvement (OMIM:614065); myofibrillar myopathy 5 (OMIM:609524)
- FUS (FUS DNA/RNA binding protein): Frontotemporal dementia with motor neuron disease (ORPHA:275872, frequent); Juvenile amyotrophic lateral sclerosis (ORPHA:300605, occasional)
- FXR1 (FMR1 autosomal homolog 1): myopathy, congenital proximal, with minicore lesions (OMIM:618823)
- GAA: Glycogen storage disease due to acid maltase deficiency, infantile onset (ORPHA:308552, frequent); glycogen storage disease II (OMIM:232300)
- GAN: Giant axonal neuropathy (ORPHA:643, very frequent); giant axonal neuropathy 1 (OMIM:256850)
- GDAP1: Charcot-Marie-Tooth disease axonal type 2K (OMIM:607831); Autosomal dominant Charcot-Marie-Tooth disease type 2K (ORPHA:99944, frequent)
- GFPT1: Congenital myasthenic syndrome with glycosylation defect (ORPHA:353327, frequent); congenital myasthenic syndrome 12 (OMIM:610542, 4/4)
- GMPPB: autosomal recessive limb-girdle muscular dystrophy type 2T (OMIM:615352); Congenital myasthenic syndrome with glycosylation defect (ORPHA:353327, frequent); Congenital muscular dystrophy with cerebellar involvement (ORPHA:370959, frequent)
- GNAS: Cushing syndrome due to bilateral macronodular adrenocortical disease (ORPHA:189427, frequent)
- GNE: Juvenile amyotrophic lateral sclerosis (ORPHA:300605, occasional)
- GOSR2: muscular dystrophy, congenital, with or without seizures (OMIM:620166, 1/2)
- GUK1: mitochondrial DNA depletion syndrome-21 (OMIM:621071, 2/2)
- GYS1 (glycogen synthase 1): glycogen storage disease due to muscle and heart glycogen synthase deficiency (OMIM:611556, 1/1)
- HEXB: Sandhoff disease, juvenile form (ORPHA:309162, frequent)
- HK1: Charcot-Marie-Tooth disease type 4G (ORPHA:99953, frequent)
- HLA-DRB1: Sarcoidosis (ORPHA:797, occasional)
- HMGCR (3-hydroxy-3-methylglutaryl-CoA reductase): muscular dystrophy, limb-girdle, autosomal recessive 28 (OMIM:620375, 9/9)
- HMGCS1: congenital myopathy 28 (OMIM:621433, 4/5)
- HNRNPA1: Inclusion body myopathy with Paget disease of bone and frontotemporal dementia (ORPHA:52430, very frequent)
- HNRNPA2B1: Inclusion body myopathy with Paget disease of bone and frontotemporal dementia (ORPHA:52430, very frequent); oculopharyngeal muscular dystrophy 2 (OMIM:620460, 1/1)
- IGHMBP2: Charcot-Marie-Tooth disease axonal type 2S (OMIM:616155, occasional)
- INPP5K (inositol polyphosphate-5-phosphatase K): muscular dystrophy, congenital, with cataracts and impaired intellectual development (OMIM:617404)
- ITPR1: spinocerebellar ataxia type 29 (OMIM:117360, 1/2)
- JPH1: Charcot-Marie-Tooth disease axonal type 2K (OMIM:607831)
- KDM1A: Cushing syndrome due to bilateral macronodular adrenocortical disease (ORPHA:189427, frequent)
- LAMB2: Synaptic congenital myasthenic syndrome (ORPHA:98915, very frequent)
- LAMP2: Danon disease (OMIM:300257)
- LARGE1: muscular dystrophy-dystroglycanopathy type B6 (OMIM:608840, 1/1)
- LIPE: LIPE-related familial partial lipodystrophy (OMIM:615980, occasional)
- LMNA: congenital muscular dystrophy due to LMNA mutation (OMIM:613205, 15/15); Charcot-Marie-Tooth disease type 2B1 (ORPHA:98856, frequent); Charcot-Marie-Tooth disease type 2B1 (OMIM:605588)
- LRIF1: facioscapulohumeral muscular dystrophy 3, digenic (OMIM:619477, 1/1)
- LRP12: oculopharyngodistal myopathy 1 (OMIM:164310, 20/51)
- LTBP4: Duchenne muscular dystrophy (ORPHA:98896, very frequent)
- MAP3K20: myopathy, centronuclear, 6, with fiber-type disproportion (OMIM:617760, 5/5)
- MEGF10: congenital myopathy 10B (OMIM:620249, 4/4)
- MFN2: neuropathy, hereditary motor and sensory, type 6A (OMIM:601152, 10/10); Charcot-Marie-Tooth disease, axonal, autosomal recessive, type 2a2b; (OMIM:617087, 3/3)
- MICU1 (mitochondrial calcium uptake 1): Proximal myopathy with extrapyramidal signs (ORPHA:401768, frequent); proximal myopathy with extrapyramidal signs (OMIM:615673, 15/15)
- MLIP: myopathy with myalgia, increased serum creatine kinase, and with or without episodic rhabdomyolysis 1 (OMIM:620138, 5/7)
- MORC2: Charcot-Marie-Tooth disease axonal type 2Z (OMIM:616688); developmental delay, impaired growth, dysmorphic facies, and axonal neuropathy (OMIM:619090, 1/25); Autosomal dominant Charcot-Marie-Tooth disease type 2Z (ORPHA:466768, occasional)
- MPZ: Charcot-Marie-Tooth disease type 3 (OMIM:145900, 1/1)
- MSTO1: Mitochondrial myopathy-cerebellar ataxia-pigmentary retinopathy syndrome (ORPHA:502423, frequent)
- MT-ATP6: NARP syndrome (OMIM:551500); NARP syndrome (ORPHA:644, frequent)
- MTAP: diaphyseal medullary stenosis-bone malignancy syndrome (OMIM:112250)
- MTMR14: autosomal dominant centronuclear myopathy (OMIM:160150, 3/4)
- MTMR2: Charcot-Marie-Tooth disease type 4B1 (OMIM:601382)
- MYBPC1: myopathy, congenital, with tremor (OMIM:618524)
- MYH14: MYH14-related peripheral neuropathy-myopathy-hoarseness-hearing loss syndrome (ORPHA:397744, occasional)
- MYH2: myopathy, proximal, and ophthalmoplegia (OMIM:605637)
- MYH7: MYH7-related skeletal myopathy (OMIM:160500, occasional); myopathy, myosin storage, autosomal recessive (OMIM:255160, 1/3)
- MYL1: congenital myopathy with reduced type 2 muscle fibers (OMIM:618414, 1/2)
- MYMK: Carey-Fineman-Ziter syndrome 1 (OMIM:254940, 1/1)
- MYOT: myofibrillar myopathy 3 (OMIM:609200); Distal myotilinopathy (ORPHA:98911, very frequent)
- NAA80: auroneurodental syndrome (OMIM:620830, 2/2)
- NARS2: combined oxidative phosphorylation defect type 24 (OMIM:616239, 1/2)
- NDRG1: Charcot-Marie-Tooth disease type 4D (ORPHA:99950, occasional); Charcot-Marie-Tooth disease type 4D (OMIM:601455, 2/2)
- NDUFA1: mitochondrial complex I deficiency, nuclear type 12 (OMIM:301020, 1/3)
- NEB: nemaline myopathy 2 (OMIM:256030)
- NEFH: Charcot-Marie-Tooth disease axonal type 2CC (OMIM:616924, occasional)
- NEFL: Autosomal dominant Charcot-Marie-Tooth disease type 2E (ORPHA:99939, frequent); Charcot-Marie-Tooth disease dominant intermediate G (OMIM:617882, very rare)
- NUTM2B-AS1: Oculopharyngeal Myopathy with Leukoencephalopathy 1 (OMIM:618637, 4/4)
- OAT: ornithine aminotransferase deficiency (OMIM:258870)
- OPA1: autosomal dominant optic atrophy, classic form (OMIM:165500, 37/104)
- ORAI1: combined immunodeficiency due to ORAI1 deficiency (OMIM:612782); myopathy, tubular aggregate, 2 (OMIM:615883)
- PABPN1 (poly(A) binding protein nuclear 1): oculopharyngeal muscular dystrophy 1 (OMIM:164300, 1/1)
- PLEC: autosomal recessive limb-girdle muscular dystrophy type 2Q (OMIM:613723)
- PLEKHG5 (pleckstrin homology and RhoGEF domain containing G5): neuronopathy, distal hereditary motor, autosomal recessive 4 (OMIM:611067)
- PMP22: Charcot-Marie-Tooth disease type 1A (ORPHA:101081, frequent); Charcot-Marie-Tooth disease type 3 (OMIM:145900, 1/1)
- PNPLA2: neutral lipid storage myopathy (OMIM:610717)
- PNPLA8: mitochondrial myopathy-lactic acidosis-deafness syndrome (OMIM:251950, 1/1)
- POLG: sensory ataxic neuropathy, dysarthria, and ophthalmoparesis (OMIM:607459); progressive external ophthalmoplegia with mitochondrial DNA deletions, autosomal recessive 1 (OMIM:258450, 1/1); Autosomal recessive progressive external ophthalmoplegia (ORPHA:254886, occasional); 1 more
- POLR3GL: short stature, oligodontia, dysmorphic facies, and motor delay (OMIM:619234, 2/3)
- POLRMT: combined oxidative phosphorylation deficiency 55 (OMIM:619743, 1/8)
- POMGNT1: Congenital muscular dystrophy with cerebellar involvement (ORPHA:370959, frequent); autosomal recessive limb-girdle muscular dystrophy type 2O (OMIM:613157, 1/1)
- POMGNT2: muscular dystrophy-dystroglycanopathy type C8 (OMIM:618135, 1/3)
- POMK: Congenital muscular dystrophy with cerebellar involvement (ORPHA:370959, frequent)
- POMT1: Congenital muscular dystrophy with cerebellar involvement (ORPHA:370959, frequent); POMT1-related limb-girdle muscular dystrophy R11 (ORPHA:86812, frequent)
- POMT2: Congenital muscular dystrophy with cerebellar involvement (ORPHA:370959, frequent); muscular dystrophy-dystroglycanopathy (congenital with impaired intellectual development), type B, 2 (OMIM:613156); autosomal recessive limb-girdle muscular dystrophy type 2N (OMIM:613158, 1/1)
- POPDC1: autosomal recessive limb-girdle muscular dystrophy type 2X (OMIM:616812)
- POPDC3: muscular dystrophy, limb-girdle, autosomal recessive 26 (OMIM:618848)
- PREPL: myasthenic syndrome, congenital, 22 (OMIM:616224, 1/1)
- PRKACA: pigmented nodular adrenocortical disease, primary, 4 (OMIM:615830)
- PRX: Charcot-Marie-Tooth disease type 3 (OMIM:145900, 1/1)
- PYROXD1: myofibrillar myopathy 8 (OMIM:617258)
- RBCK1: polyglucosan body myopathy 1 with or without immunodeficiency (OMIM:615895)
- RRM1: Autosomal recessive progressive external ophthalmoplegia (ORPHA:254886, occasional)
- RUSC2: intellectual developmental disorder, autosomal recessive 61 (OMIM:617773, 1/3)
- RYR1: congenital multicore myopathy with external ophthalmoplegia (OMIM:255320); King Denborough syndrome (OMIM:619542, 5/5); Congenital myopathy with myasthenic-like onset (ORPHA:424107, frequent); 1 more
- RYR3: congenital myopathy 20 (OMIM:620310, 1/1)
- SCN4A: Myotonia fluctuans (ORPHA:99734, very rare)
- SDHA: Isolated succinate-CoQ reductase deficiency (ORPHA:3208, frequent)
- SDHAF1 (succinate dehydrogenase complex assembly factor 1): Isolated succinate-CoQ reductase deficiency (ORPHA:3208, frequent)
- SDHB: Isolated succinate-CoQ reductase deficiency (ORPHA:3208, frequent)
- SDHD: Isolated succinate-CoQ reductase deficiency (ORPHA:3208, frequent)
- SGCA: Alpha-sarcoglycan-related limb-girdle muscular dystrophy R3 (ORPHA:62, frequent); autosomal recessive limb-girdle muscular dystrophy type 2D (OMIM:608099, 1/1)
- SGCD: autosomal recessive limb-girdle muscular dystrophy type 2F (OMIM:601287, 1/1)
- SH3TC2: Charcot-Marie-Tooth disease type 4C (OMIM:601596, 9/18)
- SIGMAR1: Juvenile amyotrophic lateral sclerosis (ORPHA:300605, occasional)
- SLC22A5: systemic primary carnitine deficiency disease (OMIM:212140, 1/5)
- SLC25A21: mitochondrial DNA depletion syndrome 18 (OMIM:618811, 1/1)
- SLC25A42: metabolic crises, recurrent, with variable encephalomyopathic features and neurologic regression (OMIM:618416, 1/1)
- SLC52A3 (solute carrier family 52 member 3): Brown-Vialetto-van Laere syndrome 1 (OMIM:211530, 1/9)
- SLC5A7: congenital myasthenic syndrome 20 (OMIM:617143, 1/5)
- SLC9A7: intellectual developmental disorder, X-linked 108 (OMIM:301024, 2/5)
- SMN1: spinal muscular atrophy, type IV (OMIM:271150, 6/6); spinal muscular atrophy, type III (OMIM:253400, 2/2)
- SMN2: spinal muscular atrophy, type III (OMIM:253400, 2/2)
- SORD: Juvenile amyotrophic lateral sclerosis (ORPHA:300605, occasional)
- SPEG (striated muscle enriched protein kinase): myopathy, centronuclear, 5 (OMIM:615959, 1/3)
- SPG11: Juvenile amyotrophic lateral sclerosis (ORPHA:300605, occasional)
- SPTLC1: Juvenile amyotrophic lateral sclerosis (ORPHA:300605, occasional)
- SPTLC2: Juvenile amyotrophic lateral sclerosis (ORPHA:300605, occasional)
- SQSTM1: Frontotemporal dementia with motor neuron disease (ORPHA:275872, frequent)
- SRPK3: intellectual developmental disorder, X-linked 114 (OMIM:301134, 1/4)
- STAC3: Bailey-Bloch congenital myopathy (OMIM:255995, 1/1)
- STIM1: Stormorken syndrome (OMIM:185070); myopathy, tubular aggregate, 1 (OMIM:160565, 8/11)
- SYNE1: Juvenile amyotrophic lateral sclerosis (ORPHA:300605, occasional); arthrogryposis multiplex congenita 3, myogenic type (OMIM:618484, 1/1); Emery-Dreifuss muscular dystrophy 4, autosomal dominant (OMIM:612998)
- SYNE2: Emery-Dreifuss muscular dystrophy 5, autosomal dominant (OMIM:612999)
- SYT2: congenital myasthenic syndrome 7 (OMIM:616040, 3/10)
- TAMM41: combined oxidative phosphorylation deficiency 56 (OMIM:620139, 2/2)
- TARDBP: Frontotemporal dementia with motor neuron disease (ORPHA:275872, frequent); Juvenile amyotrophic lateral sclerosis (ORPHA:300605, occasional)
- TBK1: Frontotemporal dementia with motor neuron disease (ORPHA:275872, frequent)
- TFG (trafficking from ER to golgi regulator): hereditary motor and sensory neuropathy, Okinawa type (OMIM:604484)
- TK2: Autosomal recessive progressive external ophthalmoplegia (ORPHA:254886, occasional); autosomal recessive progressive external ophthalmoplegia with mitochondrial DNA deletions 3 (OMIM:617069, 2/2)
- TMEM126B: mitochondrial complex I deficiency, nuclear type 29 (OMIM:618250, 2/3)
- TMEM43: Emery-Dreifuss muscular dystrophy 7, autosomal dominant (OMIM:614302, 2/2)
- TNNT1: nemaline myopathy 5C, autosomal dominant (OMIM:620389, 5/11); nemaline myopathy 5B, autosomal recessive, childhood-onset (OMIM:620386, 3/4)
- TNXB: Ehlers-Danlos syndrome due to tenascin-X deficiency (OMIM:606408, occasional)
- TOP3A: progressive external ophthalmoplegia with mitochondrial DNA deletions, autosomal recessive 5 (OMIM:618098, 1/1); Autosomal recessive progressive external ophthalmoplegia (ORPHA:254886, occasional)
- TPM2: congenital myopathy 23 (OMIM:609285, 4/8)
- TPM3: congenital myopathy 4A, autosomal dominant (OMIM:255310); congenital myopathy 4B, autosomal recessive (OMIM:609284)
- TRAPPC11: autosomal recessive limb-girdle muscular dystrophy type R18 (OMIM:615356); TRAPPC11-related limb-girdle muscular dystrophy R18 (ORPHA:369840, frequent)
- TRDN: catecholaminergic polymorphic ventricular tachycardia 5 (OMIM:615441, 1/3)
- TRIM32: autosomal recessive limb-girdle muscular dystrophy type 2H (OMIM:254110, 2/2)
- TRIM63: hypertrophic cardiomyopathy 31 (OMIM:621270, 1/1)
- TRMT2B (tRNA methyltransferase 2B): Juvenile amyotrophic lateral sclerosis (ORPHA:300605, occasional)
- TTN: autosomal recessive limb-girdle muscular dystrophy type 2J (OMIM:608807, 1/1); myopathy, myofibrillar, 9, with early respiratory failure (OMIM:603689); Hereditary myopathy with early respiratory failure (ORPHA:178464, occasional)
- TWNK: sensory ataxic neuropathy, dysarthria, and ophthalmoparesis (OMIM:607459); progressive external ophthalmoplegia with mitochondrial DNA deletions, autosomal dominant 3 (OMIM:609286); Sensory ataxic neuropathy-dysarthria-ophthalmoparesis syndrome (ORPHA:70595, frequent)
- UBA1: Infantile-onset X-linked spinal muscular atrophy (ORPHA:1145, frequent)
- UBQLN2: Juvenile amyotrophic lateral sclerosis (ORPHA:300605, occasional)
- UNC45B: myofibrillar myopathy 11 (OMIM:619178, 9/10)
- VAPB: autosomal dominant adult-onset proximal spinal muscular atrophy (OMIM:182980, 7/8); amyotrophic lateral sclerosis type 8 (OMIM:608627, 13/16)
- VCP (valosin containing protein): Frontotemporal dementia with motor neuron disease (ORPHA:275872, frequent); Inclusion body myopathy with Paget disease of bone and frontotemporal dementia (ORPHA:52430, very frequent); Adult-onset distal myopathy due to VCP mutation (ORPHA:329478); 2 more
- VRK1: neuronopathy, distal hereditary motor, autosomal recessive 10 (OMIM:620542, 2/8)

Further genes annotated to more specific terms (84):
ABCD3, ABHD5, ADSS1, ANXA11, ATP6V1E1, ATP7B, CACNA1S, CFL2, CHKB, CHRNA1, CHRNE, COQ7, CPOX, CRPPA, CRYAB, DAG1, DES, DMXL2, DNA2, DNAJB6, DOK7, DST, DYNC1H1, EMD, FILIP1,
GABRA3, GATM, GIPC1, HACD1, HMBS, HSPB8, HSPG2, ITGA7, JAG1, JAG2, KCNE3, KCNJ18, KY, LAMA2, LDB3, LPIN1, MB, MPV17, MT-CO1, MT-CO3, MT-TE, MT-TL1, MT-TL2, MT-TN, MT-TS1,
MUSK, MYF6, MYPN, NOTCH2NLC, OBSCN, PHKA1, PHKG1, PIGN, POGLUT1, POLG2, PPOX, PUS1, PYGM, RAPSN, REEP1, RILPL1, RRM2B, RTN2, SBF2, SECISBP2, SELENON, SGCB, SGCG, SLC12A6, SLC25A4,
SMPX, SNUPN, SPTAN1, TAFAZZIN, TCAP, TRPV4, TUBA4A, VMA21, VWA1
